Organism: Homo sapiens
Source: GeneSigDB
Tissue: Leukemia
Study organism: Human
Platform: Custom cDNA Array
Source paper: PMID 15843827, TableS141

Genes (41):
- IL17RA (interleukin 17 receptor A)
- PPME1 (protein phosphatase methylesterase 1)
- DOCK8 (dedicator of cytokinesis 8)
- EVI2B (ecotropic viral integration site 2B)
- GART (phosphoribosylglycinamide formyltransferase, phosphoribosylglycinamide synthetase, phosphoribosylaminoimidazole synthetase)
- CAPG (capping actin protein, gelsolin like)
- ITGAL (integrin subunit alpha L)
- CCNY (cyclin Y)
- IRAK1BP1 (interleukin 1 receptor associated kinase 1 binding protein 1)
- EVI2A (ecotropic viral integration site 2A)
- ARF6 (ARF GTPase 6)
- OAZ1 (ornithine decarboxylase antizyme 1)
- MBNL1 (muscleblind like splicing regulator 1)
- COPS2 (COP9 signalosome subunit 2)
- GCAT (glycine C-acetyltransferase)
- WSB1 (WD repeat and SOCS box containing 1)
- PBX3 (PBX homeobox 3)
- GYPC (glycophorin C (Gerbich blood group))
- HAL (histidine ammonia-lyase)
- HNRNPU (heterogeneous nuclear ribonucleoprotein U)
- TOR1AIP1 (torsin 1A interacting protein 1)
- NUCB2 (nucleobindin 2)
- MARCHF7 (membrane associated ring-CH-type finger 7)
- AMPD2 (adenosine monophosphate deaminase 2)
- MAPRE2 (microtubule associated protein RP/EB family member 2)
- SLC66A3 (solute carrier family 66 member 3)
- DBI (diazepam binding inhibitor, acyl-CoA binding protein)
- CELF1 (CUGBP Elav-like family member 1)
- MICAL1 (microtubule associated monooxygenase, calponin and LIM domain containing 1)
- SMAD1 (SMAD family member 1)
- AGO4 (argonaute RISC component 4)
- CPLX1 (complexin 1)
- TMBIM4 (transmembrane BAX inhibitor motif containing 4)
- PAWR (pro-apoptotic WT1 regulator)
- MRPL33 (mitochondrial ribosomal protein L33)
- VAMP1 (vesicle associated membrane protein 1)
- AKR7A2 (aldo-keto reductase family 7 member A2)
- TMEM98 (transmembrane protein 98)
- SLC25A39 (solute carrier family 25 member 39)
- TP53INP1 (tumor protein p53 inducible nuclear protein 1)
- SLC25A4 (solute carrier family 25 member 4)

Table S14 Table showing the genes identified by discriminatory analysis comparing MLL cell lines from all lineages with the other cell lines (P 0.002).  *Value from discriminatory analysis  a high value indicates a high correlation with the corresponding class 2.
#The plus (+) sign indicates upregulation in cell lines without MLL-rearrangements  and the minus (-) sign indicates upregulation in cell lines with MLL.

Signature: Leukemia_Andersson05_45genes
